GOBP_REGULATION_OF_T_CELL_ACTIVATION
Mus musculus, MSigDB 2026.2.Mm, GO biological process

regulation of T cell activation

Exact source: GO:0050863

Members (394):
4930438A08Rik, Abl1, Abl2, Actb, Actl6a, Actl6b, Ada, Adam8, Adk, Adora2a, Adrm1, Ager, Aif1, Ambra1, Anxa1, Ap3b1, Ap3d1, Arg1, Arg2, Arid1a, Arid2, Ascl2, B2m, Bad, Bcl10,
Bcl6, Blm, Bmi1, Bmp4, Braf, Brd2, Brd4, Brd7, Btla, Btn2a2, Btnl2, Card11, Carmil2, Casp3, Cav1, Cbfb, Cbl, Cblb, Ccdc88b, Ccl19, Ccl2, Ccl21a, Ccl5, Ccr2, Ccr7,
Cd160, Cd1d1, Cd209a, Cd209c, Cd209e, Cd244a, Cd24a, Cd27, Cd274, Cd276, Cd28, Cd300a, Cd3e, Cd4, Cd40lg, Cd44, Cd46, Cd47, Cd5, Cd55, Cd55b, Cd59a, Cd59b, Cd6, Cd69,
Cd74, Cd80, Cd81, Cd83, Cd86, Cdkn2a, Ceacam1, Cebpb, Cgas, Clec2i, Clec4g, Clptm1, Coro1a, Crtam, Csk, Ctla2a, Ctla4, Ctnnb1, Ctsg, Cyld, Cyp26b1, Cyrib, Dapl1, Dhps, Dicer1,
Dlg1, Dlg5, Dnaja3, Dock8, Dpp4, Drosha, Dtx1, Dusp10, Dusp22, Dusp3, Duxbl1, Ebi3, Efnb1, Efnb2, Efnb3, Egr3, Ep300, Ephb4, Ephb6, Epo, Erbb2, Fadd, Fanca, Fancd2, Fbxo38,
Fcho1, Fgl1, Fgl2, Flot2, Foxj1, Foxn1, Foxo3, Foxp3, Fyn, Gata3, Gimap3, Gimap5, Gli3, Glmn, Gnrh1, Gpam, Gpnmb, Gpr65, Grb2, H2-Aa, H2-Ab1, H2-DMa, H2-DMb1, H2-DMb2, H2-Ea,
H2-Eb1, H2-Oa, H2-Ob, Havcr2, Hes1, Hfe, Hlx, Hmgb1, Hsp90aa1, Hspb1, Hspd1, Hsph1, Icos, Icosl, Ido1, Ifnb1, Ifng, Igf1, Igf2, Igfbp2, Ihh, Ikzf1, Il12a, Il12b, Il12rb1,
Il12rb2, Il15, Il18, Il1a, Il1b, Il1rl2, Il2, Il20rb, Il21, Il23a, Il23r, Il27, Il2ra, Il2rg, Il36b, Il4, Il4i1, Il4ra, Il6, Il6st, Il7, Il7r, Ildr2, Irf1, Irgm1,
Itch, Itgal, Itpkb, Jak2, Jak3, Kat2a, Kat5, Kcnk18, Klhl22, Klhl25, Lag3, Lao1, Laptm5, Lat, Lax1, Lck, Lef1, Lep, Lgals1, Lgals3, Lgals8, Lgals9, Lmo1, Loxl3, Lrrc32,
Mad1l1, Malt1, Mapk3, Mapk8ip1, Marchf7, Mdk, Mettl3, Mir301, Mir326, Nck1, Nck2, Nckap1l, Ndfip1, Nfkbid, Nfkbiz, Nkap, Nlrp3, Nr5a2, Nrarp, Opa1, Pag1, Pawr, Pbrm1, Pck1, Pdcd1,
Pdcd1lg2, Pde5a, Peli1, Pf4, Phf10, Pik3r6, Pla2g2d, Pla2g2f, Pla2g5, Pnp, Ppp3ca, Prdm1, Prdx2, Prelid1, Prkaa1, Prkar1a, Prkcq, Prkcz, Prnp, Ptpn11, Ptpn2, Ptpn22, Ptpn6, Ptprc, Pycard,
Rac2, Rag1, Rag2, Rara, Rasal3, Rasgrp1, Rc3h1, Rc3h2, Rhoa, Rhoh, Ripk2, Ripk3, Ripor2, Rorc, Rps3, Runx1, Runx3, Sart1, Sash3, Scgb1a1, Scrib, Sdc4, Selenok, Sftpd, Sh2b3,
Sh3rf1, Shb, Shh, Sirpa, Sirpb1a, Sirpb1b, Sit1, Skint1, Skint2, Skint3, Skint5, Skint6, Skint7, Skint8, Slamf1, Slc46a2, Slc4a1, Slc4a2, Slc7a1, Slfn1, Smad7, Smarca2, Smarca4, Smarcb1, Smarcc1,
Smarcc2, Smarcd1, Smarcd2, Smarcd3, Smarce1, Socs1, Socs5, Socs6, Sos1, Sos2, Sox12, Sox13, Sox4, Spn, Spta1, Stat5a, Stat5b, Syk, Tarm1, Tbx21, Tcf7, Tespa1, Tfrc, Tgfb1, Tgfbr2,
Thy1, Tigit, Tmem131l, Tnfaip8l2, Tnfrsf13c, Tnfrsf14, Tnfrsf1b, Tnfrsf21, Tnfsf11, Tnfsf13b, Tnfsf14, Tnfsf18, Tnfsf4, Tnfsf9, Tox, Traf6, Trex1, Twsg1, Tyk2, Ufl1, Usp5, Vav1, Vcam1, Vnn1, Vsig4,
Vsir, Vtcn1, Xbp1, Xcl1, Ywhag, Zap70, Zbtb1, Zbtb7b, Zc3h12a, Zc3h12d, Zc3h8, Zeb1, Zfp35, Zfp608, Zfp609, Zfp683, Zmiz1, Znhit1, Zp3
